Transcription factor: Zscan22 (zinc finger and SCAN domain containing 22)
Species: Mus musculus
Database: DoRothEA, low-confidence levels D and E
Confidence scale: A (highest, curated) to E (lowest, predicted from motifs or co-expression)

Confidence E, positive mode of regulation (593):
Git1, Xpo1, Phf10, Bicd2, Hinfp, Gpr39, Psma1, Tti2, Tet3, Klk7, Dusp14, Dip2c, Ubfd1, Mob3a, C87436, Stmn3, Gtf2e2, Rufy1, Map3k9, Trim11, Obsl1, Ntf5, Nfe2, Myl6, Txnl4b,
Neu4, Lyg1, Rnf225, Csnk1g1, Mto1, Cd2bp2, Rmnd5b, Krt7, Smim13, Polr2d, Rnf167, Atxn7l3, Smg5, Sirt1, Tcirg1, Rad51ap2, Tmem81, Klhl36, Cct6b, Kdelr1, Hgh1, Tex261, Tead2, Upf1, Cep104,
Zfp341, Erlin1, Sel1l2, Cyp20a1, Fbh1, Eya3, Capn12, Zfp646, Elavl1, Mfap1a, Ccdc142, Clasp1, Ccrl2, Gar1, Prkcg, Fiz1, Ripk1, Daxx, Mrfap1, Slc29a4, Fos, Dnajc13, Phf23, Vps72, Avil,
Kctd21, Zbtb45, Ints9, F8, E2f4, Usp19, Tmem216, Cramp1, Pcgf1, Mettl13, Snx11, Fem1a, Fam222b, Hnrnpa3, Tubd1, Gsk3a, Ccnf, Ranbp1, Mrpl39, Tnni3, Chchd4, Apc2, Unc119b, Rpp40, Plod3,
Fbxo5, Slc17a7, Mterf3, Magi1, Cotl1, Klf8, Dock6, Apex2, Fam193a, Strn3, Rims1, Pkd2, Taf5, Cilp2, Necap2, Ndufs3, Prr14l, Mypop, Cyb561d1, Bcorl1, Top3b, Ints5, Spon2, Crat, Plekhn1,
Zcchc3, Psme1, Nr2c2ap, Tor1b, Bcdin3d, Gc, Pfkp, Sac3d1, Tmem250, AU015836, Phactr3, Dcaf15, Pds5a, Spout1, Trim27, Inha, Asf1b, Pank4, Zfp746, Cacna2d1, Ube2q1, Zfp623, Pogk, Grid2ip, Zfand2a,
Wrap53, Zfp558, Abcb9, Golm2, Adcy4, Fgf21, Sipa1l3, Ube2o, Htra2, Sdf2, Dusp18, Ube2z, Efcc1, Srcap, Trim28, Stk32b, Cdca4, Rcc1, Entrep3, Gcc1, Sgk2, Tnni1, Edc3, Rbpms, 1700123O20Rik,
Brpf3, Wdcp, Mtrfr, Plxdc2, Ints15, Hsd17b14, Lmcd1, Zfp398, Cox6b2, Nmt1, Cacybp, Upf2, Kpnb1, Ubqln4, Tamalin, Zfp786, Lsp1, Dnajb2, Slc8b1, Camkv, Grwd1, Timm29, Mtmr9, Rab5a, Zbtb25,
Asb6, Mon1a, Jrk, Ppfia3, Paf1, Isg20l2, Efhb, Acin1, Armc5, Psors1c2, A1bg, Hsd17b1, Wdr5, Zbtb7a, Agpat3, Cdr2, Mettl2, Dnajc16, Dennd2a, Tpra1, Proz, Slitrk2, Cep85, Cacnb2, Pdrg1,
Maz, Fer, Gfod2, Dpagt1, Nfic, Nup62, Zfp879, Brpf1, Med20, Ahsa1, Golga3, Lcmt2, Surf6, Ppcs, 1700030K09Rik, Usp21, Keap1, Eps8l1, Prmt1, Scaf1, Rdh13, Sf3b3, Phf12, Ppp1r14c, Eeig1,
Cnot3, Pgam1, Gid4, Zfp202, Zbtb32, Gmeb1, Ftsj3, Akp3, Pgap6, Ppp1r10, Elmo3, Fbxo45, Khdc4, Cacng4, Wnk1, Prpf31, Cep89, Poldip3, Iglon5, Nags, Gdf11, Psd3, Ptpmt1, Pdcd7, Ncdn,
Dnase1l2, Acvr1, Mtg2, Fut1, Trp53rka, Ranbp6, Lrwd1, Bcr, Sprn, Bag6, Kcnj16, Nf2, Zswim3, Tm9sf4, Wdr45, Slc52a2, Ipo13, Tmem170, Dynll1, Cebpe, Dmac2, Pgghg, Gpn2, Tmem39b, Clic4,
Senp3, Pycr2, Use1, Leng8, Elof1, Men1, Nccrp1, Kank2, Adgrg1, Sirt7, Tbc1d10b, Rce1, Tmem268, Tlx2, Ptbp2, Mvp, Wdr83, Tjp1, Crim1, Ttc9c, Rfx1, Klk8, Cbln1, Atxn1, Zfp473,
Amer1, Zc3h18, Mark2, Zfp574, Fkbp4, Pnpo, Trp53rkb, 1700030J22Rik, Kalrn, Socs7, U2af2, Trim21, Smug1, Crkl, Adamts1, Rab31, Capsl, Calcb, Olfml2a, Ager, Mrm1, Dnaja1, Adap1, Or5c1, Taf4,
Rundc1, Haus5, Lcn10, Sphk2, Taok2, Rflna, Aqp1, Zbtb3, Safb, Prcc, Tspan17, Sh3bp5l, Zfp661, Cacng6, Med17, Galr2, Zbtb7b, Ptgir, Stim2, Entr1, Blmh, Rae1, BC048507, Aebp1, Ttc4,
Baz1b, Ctu1, Il11ra2, Cct3, Mybpc2, Amot, Zmynd12, Was, Dbn1, Rasal3, Fem1al, Ankrd13b, Gtf3c1, Slc23a3, Ppp1r12c, Sbk2, Sugt1, Bace1, Zbed4, Rbbp5, Zdhhc14, Fhdc1, Nfkbiz, Tmem217, Prss22,
Arhgap17, Macir, Acy1, Pias4, Cant1, Tigd5, Tbc1d10c, Igf1r, Lrfn3, Mta2, Zfp830, Sart3, Ciao2b, Dhx34, Alppl2, Cdc42bpb, Slc38a12, Dffa, Rnf182, Sufu, Opa3, Pxn, Alg12, Il11ra1, Axin1,
Zswim1, Pygo2, Pyy, Nrbp1, Macrod2, Ccdc97, Col11a1, Baiap3, Rexo4, Lat, Wdr53, Eif4e2, Utp6, Zbtb22, Zdhhc18, Nfatc1, Npepps, Spata2, Irf2, Trim65, Hsph1, Gpr68, Dtx2, Lhfpl2, Exosc3,
Atad3a, Rabif, Stip1, Btrc, Slc16a9, Haus6, Calhm2, Klc2, Kcnj4, Ccdc28b, Capn13, Ctr9, Mfap1b, Plch2, Pspn, Cep83, Hdac1, Plxnc1, Smarcb1, Creld1, Nr2f6, Zdhhc16, Pdxk, Pax5, Ttc21a,
Xkr4, Taf6, 1700008O03Rik, Lman2l, Tspan31, Eif1ad, Mcc, Mamstr, Foxs1, Chrna10, Cdv3, Pdcd4, Pex26, Arhgef17, Zfp90, Thap1, Rpp38, Tmem114, Retreg2, Garem2, Pax1, Armc7, Mepce, Hnrnpl, Klhl18,
Pus3, Rph3a, Gabre, Fcgrt, Irgq, Hnf4a, 2310011J03Rik, Txlna, Bcat2, Tkt, Smg9, Pcid2, B4galnt2, Aup1, Rbm10, Slc12a9, Fam168a, Zcchc9, Adra1b, Brsk1, Amotl2, Pomt2, Klk6, Doc2a, Mrps5,
Chtf8, Dgcr8, Chmp7, Mllt10, Qrich2, Dhx8, Tubgcp4, Abcf3, Cdc26, Xpo6, Slc25a19, Mbd1, Cfap161, Unc45a, Zfp691, Cd177, Ap4s1, Mtf1, Dennd2b, Ints7, Kmt2e, Arpc4, Kremen2, Trpm4, Irf9,
Stat6, Msl2, Med19, Zc3h10, Capn1, Apba3, Hyls1, Bora, Coro2b, Ica1, Ddx23, Eloa, Bcat1, Mzt1, Fhl2, Urb2, Gemin7, Lim2, Bloc1s3, Cdk9, Arhgef1, Speg, Ankrd27, Prr14, Stk39,
Elapor1, Zfp653, Med25, Tmem181a, Ncoa5, Cfap276, Taf12, Dohh, Zfp526, Gemin6, Dnmt3a, Gatd1, Abhd6, Spindoc, Phaf1, Ccdc137, Alpi, Wipf2
